# circadian regulation of translation

Organism: Rattus norvegicus
Source: Gene Ontology annotations
Aspect: biological process
Evidence codes: IEA electronic annotation; ISO sequence orthology; ISS sequence or structural similarity

Any process that modulates the frequency, rate or extent of mRNA translation with a regularity of approximately 24 hours.

Genes annotated directly (2):
- Hnrnpd (heterogeneous nuclear ribonucleoprotein D): involved in, ISS; IEA; ISO
- Rbm4 (RNA binding motif protein 4): involved in, IEA; ISO

Identifier: GO:0097167
Synonyms: regulation of mRNA translation in response to circadian clock
Parent terms: is a regulation of translation; is a circadian rhythm
